Organism: Homo sapiens
Source: Gene Ontology annotations
Aspect: biological process
Evidence codes: IBA biological aspect of ancestor; IMP mutant phenotype

Genes annotated directly (1):
- MLC1 (modulator of VRAC current 1): involved in, IMP PMID:22328087; IBA

Further genes annotated to more specific terms (9):
ARHGEF2, CLN3, EFHD1, EPO, LETM1, MICU1, PTGS2, SLC25A23, YBX3

GO term: regulation of response to osmotic stress
Any process that modulates the rate or extent of the response to osmotic stress.
Identifier: GO:0047484
Parent terms: is a regulation of response to stress
Regulates: regulates response to osmotic stress
Child terms with annotated genes: regulation of cellular response to osmotic stress (9); regulation of response to salt stress (4)
